Organism: Homo sapiens
Source: Harmonizome dataset GeneRIF Biological Term Annotations
Set type: biological term
Association: gene-biological term associations from literature-supported statements describing functions of genes
Measurement: association by literature curation

Genes (7):
PDPK1, EGFR, PI4K2A, IGF1, PTH, CD63, DDHD2

Gene set: phosphoinositidedependent
